Transcription factor: GT2 (AT1G76890) (part 1 of 3)
Species: Arabidopsis thaliana
Database: AGRIS AtRegNet

DAP-seq targets, PMID 27203113 (6949):
3BETAHSD/D2, 4CL1, 4CL5, 5PTASE11, A/N-InvC, AAE2, AAE3, AAP1, AAP3, AAP4, AAP7, AAPT2, AAR3, AATP1, ABA1, ABA4, ABCB1, ABCB14, ABCB18, ABCB19, ABCB25, ABCB29, ABCB7, ABCC11, ABCC12,
ABCC8, ABCD1, ABCE2, ABCF1, ABCG11, ABCG21, ABCG24, ABCG29, ABCG3, ABCG32, ABCG34, ABCG42, ABCG5, ABCG8, ABCI7, ABF1, ABIL3, ABO3, ABR1, ABS2, ACA2, ACA4, ACA7, ACA8, ACBP1,
ACBP5, ACC1, ACD2, ACD6, ACHT3, ACHT4, ACI1, ACO2, ACP1, ACP2, ACP3, ACR4, ACR7, ACS10, ACS7, ACS8, ACS9, ACT11, ACT12, ACT8, ACX5, ADA2A, ADAP, ADF5, ADF9,
ADNT1, ADPG1, ADS1, ADS2, ADS4, ADT4, ADT5, AFB3, AFO, AG, AGAL1, AGD6, AGF1, AGK2, AGL102, AGL104, AGL12, AGL13, AGL14, AGL21, AGL23, AGL24, AGL26, AGL33, AGL34,
AGL36, AGL38, AGL39, AGL42, AGL44, AGL46, AGL48, AGL52, AGL61, AGL62, AGL79, AGL8, AGL83, AGL86, AGL87, AGL90, AGL93, AGL97, AGO1, AGO10, AGO5, AGP10, AGP14, AGP16, AGP17,
AGP18, AGP23, AGP27, AGP30, AGP31, AGT3, AGY1, AHL18, AHP3, AHP4, AIB, AIG1, AIL6, AIL7, AILP1, AIR1, AIR3, AIR9, AIRP1, AKR4C8, AL3, AL4, AL6, AL7, ALA1,
ALA3, ALAAT2, ALB3, ALC, ALD1, ALDH11A3, ALDH3H1, ALDH5F1, ALF5, ALG10, ALG12, ALL1, ALMT12, alpha-ADR, ALY1, ALY3, AMT1;2, AMT1;3, AMT1;4, AMT1;5, ANAC026, ANAC087, ANNAT3, ANT, ANT1,
AO, AOP2, AOP3, AOX1D, AP4.3A, APC1, APC3, APD1, APD2, APG7, APL, APM1, APO1, APPB1, APRL6, APRL7, APRR2, APRR4, APRR6, APT3, APT4, APTX, APX2, APX5, APY2,
ARA6, ARABIDILLO-1, ARAC5, ARF1, ARF10, ARF11, ARF13, ARF17, ARF19, ARF2, ARF20, ARF4, ARF6, ARFB1A, ARFB1B, ARFB1C, ARG1, ARGAH2, ARI1, ARI14, ARI16, ARI8, ARI9, ARK3, ARL2,
ARLA1A, ARP1, ARR6, ARR7, ArRABA1h, ARV1, ARV2, AS1, AS2, ASA2, ASF1B, ASG5, ASHH3, ASL15, ASML2, ASP1, ASP3, ASP4, ASPG1, ASPGB1, AT-HSFA7B, AT14A, At17.1, AT1G01073, AT1G01225,
AT1G01250, AT1G01320, AT1G01355, AT1G01500, AT1G02305, AT1G02380, AT1G02460, AT1G02470, AT1G02600, AT1G02630, AT1G02650, AT1G02681, AT1G02870, AT1G03100, AT1G03270, AT1G03440, AT1G03545, AT1G03687, AT1G03730, AT1G03743, AT1G03760, AT1G03830, AT1G03890, AT1G03910, AT1G03935,
AT1G04000, AT1G04171, AT1G04330, AT1G04360, AT1G04425, AT1G04430, AT1G04480, AT1G04490, AT1G04570, AT1G04650, AT1G04680, AT1G04684, AT1G04780, AT1G04830, AT1G04840, AT1G04880, AT1G04990, AT1G05140, AT1G05170, AT1G05240, AT1G05290, AT1G05540, AT1G05615, AT1G05650, AT1G05660,
AT1G05710, AT1G05780, AT1G05840, AT1G05930, AT1G05960, AT1G06020, AT1G06070, AT1G06100, AT1G06135, AT1G06148, AT1G06149, AT1G06270, AT1G06320, AT1G06515, AT1G06840, AT1G06890, AT1G07175, AT1G07190, AT1G07550, AT1G07580, AT1G07650, AT1G07705, AT1G07930, AT1G07990, AT1G08180,
AT1G08220, AT1G08270, AT1G08340, AT1G08592, AT1G08670, AT1G08735, AT1G08750, AT1G08870, AT1G08900, AT1G08910, AT1G09110, AT1G09195, AT1G09250, AT1G09590, AT1G09645, AT1G09730, AT1G10020, AT1G10095, AT1G10120, AT1G10310, AT1G10385, AT1G10390, AT1G10410, AT1G10580, AT1G10640,
AT1G10650, AT1G10657, AT1G10745, AT1G10750, AT1G10890, AT1G10990, AT1G11055, AT1G11060, AT1G11112, AT1G11220, AT1G11240, AT1G11360, AT1G11362, AT1G11410, AT1G11470, AT1G11670, AT1G11700, AT1G11860, AT1G11925, AT1G11930, AT1G11940, AT1G12030, AT1G12080, AT1G12100, AT1G12180,
AT1G12190, AT1G12330, AT1G12380, AT1G12423, AT1G12540, AT1G12570, AT1G12630, AT1G12938, AT1G13130, AT1G13350, AT1G13380, AT1G13390, AT1G13410, AT1G13605, AT1G13607, AT1G13635, AT1G13680, AT1G13880, AT1G13940, AT1G13970, AT1G14040, AT1G14048, AT1G14120, AT1G14180, AT1G14190,
AT1G14455, AT1G14580, AT1G14590, AT1G14710, AT1G14730, AT1G14910, AT1G14930, AT1G14940, AT1G14960, AT1G15330, AT1G15370, AT1G15470, AT1G15490, AT1G15560, AT1G15670, AT1G15680, AT1G15740, AT1G15860, AT1G16000, AT1G16500, AT1G16840, AT1G16950, AT1G17270, AT1G17277, AT1G17340,
AT1G17410, AT1G17620, AT1G17630, AT1G17665, AT1G17930, AT1G18070, AT1G18170, AT1G18191, AT1G18270, AT1G18290, AT1G18470, AT1G18490, AT1G18610, AT1G18700, AT1G18720, AT1G19025, AT1G19230, AT1G19260, AT1G19394, AT1G19600, AT1G19620, AT1G19690, AT1G19715, AT1G19750, AT1G19835,
AT1G19840, AT1G19960, AT1G20030, AT1G20132, AT1G20135, AT1G20250, AT1G20360, AT1G20640, AT1G20735, AT1G20820, AT1G20823, AT1G20880, AT1G20950, AT1G20967, AT1G21000, AT1G21010, AT1G21090, AT1G21140, AT1G21300, AT1G21370, AT1G21440, AT1G21520, AT1G21525, AT1G21651, AT1G21738,
AT1G21920, AT1G21930, AT1G21940, AT1G21950, AT1G21960, AT1G22030, AT1G22040, AT1G22060, AT1G22080, AT1G22110, AT1G22140, AT1G22160, AT1G22180, AT1G22230, AT1G22250, AT1G22460, AT1G22470, AT1G22490, AT1G22520, AT1G22630, AT1G22700, AT1G22767, AT1G23100, AT1G23130, AT1G23160,
AT1G23200, AT1G23270, AT1G23330, AT1G23410, AT1G23450, AT1G23560, AT1G23620, AT1G23650, AT1G23700, AT1G23724, AT1G23780, AT1G23910, AT1G23960, AT1G24000, AT1G24010, AT1G24210, AT1G24212, AT1G24267, AT1G24300, AT1G24480, AT1G24485, AT1G24530, AT1G24570, AT1G24735, AT1G24938,
AT1G25275, AT1G25300, AT1G25400, AT1G25480, AT1G25530, AT1G25682, AT1G26170, AT1G26270, AT1G26450, AT1G26520, AT1G26558, AT1G26620, AT1G26720, AT1G26730, AT1G26761, AT1G26795, AT1G26815, AT1G26860, AT1G26916, AT1G26921, AT1G26950, AT1G27040, AT1G27070, AT1G27090, AT1G27210,
AT1G27220, AT1G27430, AT1G27570, AT1G27695, AT1G27750, AT1G27820, AT1G27921, AT1G28007, AT1G28080, AT1G28135, AT1G28304, AT1G28350, AT1G28395, AT1G28580, AT1G28630, AT1G28695, AT1G29000, AT1G29025, AT1G29030, AT1G29070, AT1G29120, AT1G29160, AT1G29270, AT1G29530, AT1G29540,
AT1G29640, AT1G29650, AT1G29660, AT1G29950, AT1G30016, AT1G30090, AT1G30160, AT1G30250, AT1G30260, AT1G30280, AT1G30320, AT1G30350, AT1G30430, AT1G30455, AT1G30475, AT1G30580, AT1G30640, AT1G30660, AT1G30710, AT1G30740, AT1G30757, AT1G30760, AT1G30795, AT1G30820, AT1G30925,
AT1G30935, AT1G30940, AT1G30974, AT1G31040, AT1G31050, AT1G31072, AT1G31093, AT1G31130, AT1G31150, AT1G31163, AT1G31250, AT1G31310, AT1G31319, AT1G31485, AT1G31530, AT1G31540, AT1G31710, AT1G31720, AT1G31730, AT1G31780, AT1G31835, AT1G31983, AT1G31990, AT1G32030, AT1G32049,
AT1G32090, AT1G32140, AT1G32190, AT1G32280, AT1G32337, AT1G32360, AT1G32460, AT1G32580, AT1G32650, AT1G32700, AT1G32760, AT1G32780, AT1G32810, AT1G32860, AT1G32928, AT1G33055, AT1G33090, AT1G33100, AT1G33110, AT1G33120, AT1G33170, AT1G33190, AT1G33200, AT1G33250, AT1G33300,
AT1G33330, AT1G33415, AT1G33460, AT1G33480, AT1G33550, AT1G33600, AT1G33610, AT1G33709, AT1G33785, AT1G33880, AT1G33930, AT1G34010, AT1G34042, AT1G34230, AT1G34240, AT1G34250, AT1G34300, AT1G34315, AT1G34320, AT1G34400, AT1G34418, AT1G34470, AT1G34500, AT1G34510, AT1G34520,
AT1G34530, AT1G34545, AT1G34640, AT1G34660, AT1G34750, AT1G34904, AT1G35060, AT1G35120, AT1G35170, AT1G35180, AT1G35183, AT1G35186, AT1G35210, AT1G35250, AT1G35270, AT1G35320, AT1G35333, AT1G35450, AT1G35490, AT1G35510, AT1G35516, AT1G35535, AT1G35570, AT1G35612, AT1G35630,
AT1G35700, AT1G35740, AT1G35745, AT1G35760, AT1G35780, AT1G35790, AT1G35830, AT1G35840, AT1G35890, AT1G35900, AT1G35950, AT1G35995, AT1G36010, AT1G36050, AT1G36070, AT1G36150, AT1G36190, AT1G36225, AT1G36305, AT1G36320, AT1G36450, AT1G36485, AT1G36490, AT1G36510, AT1G36570,
AT1G36580, AT1G36622, AT1G36630, AT1G36660, AT1G36680, AT1G36700, AT1G36730, AT1G36732, AT1G36880, AT1G36927, AT1G36940, AT1G36970, AT1G37000, AT1G37007, AT1G37038, AT1G37060, AT1G37080, AT1G37113, AT1G37120, AT1G38149, AT1G39190, AT1G40099, AT1G41860, AT1G42310, AT1G42420,
AT1G42440, AT1G42450, AT1G42460, AT1G42470, AT1G42480, AT1G42515, AT1G42525, AT1G42700, AT1G42710, AT1G42924, AT1G42960, AT1G42980, AT1G43000, AT1G43020, AT1G43040, AT1G43060, AT1G43120, AT1G43150, AT1G43200, AT1G43245, AT1G43300, AT1G43310, AT1G43320, AT1G43330, AT1G43387,
AT1G43630, AT1G43665, AT1G43720, AT1G43765, AT1G43766, AT1G43770, AT1G43781, AT1G43835, AT1G43897, AT1G43997, AT1G44000, AT1G44020, AT1G44050, AT1G44120, AT1G44125, AT1G44191, AT1G44414, AT1G44510, AT1G44608, AT1G44740, AT1G44760, AT1G44770, AT1G44830, AT1G44890, AT1G44920,
AT1G44940, AT1G44990, AT1G45015, AT1G45120, AT1G45150, AT1G45160, AT1G45207, AT1G45227, AT1G46048, AT1G46192, AT1G46840, AT1G46912, AT1G47350, AT1G47370, AT1G47389, AT1G47400, AT1G47405, AT1G47410, AT1G47465, AT1G47470, AT1G47520, AT1G47530, AT1G47606, AT1G47655, AT1G47765,
AT1G47770, AT1G47783, AT1G47790, AT1G47813, AT1G47820, AT1G47946, AT1G47980, AT1G48100, AT1G48220, AT1G48230, AT1G48290, AT1G48330, AT1G48530, AT1G48598, AT1G48680, AT1G48698, AT1G48745, AT1G48820, AT1G48870, AT1G48912, AT1G49015, AT1G49090, AT1G49230, AT1G49310, AT1G49370,
AT1G49420, AT1G49450, AT1G49475, AT1G49560, AT1G49570, AT1G49580, AT1G49610, AT1G49700, AT1G49715, AT1G49830, AT1G49952, AT1G49960, AT1G49975, AT1G49980, AT1G50000, AT1G50070, AT1G50130, AT1G50140, AT1G50160, AT1G50380, AT1G50400, AT1G50450, AT1G50575, AT1G50590, AT1G50630,
AT1G50650, AT1G50659, AT1G50660, AT1G50690, AT1G50732, AT1G50870, AT1G50930, AT1G51020, AT1G51035, AT1G51120, AT1G51130, AT1G51175, AT1G51290, AT1G51300, AT1G51310, AT1G51330, AT1G51350, AT1G51355, AT1G51380, AT1G51530, AT1G51538, AT1G51620, AT1G51670, AT1G51802, AT1G51805,
AT1G51810, AT1G51820, AT1G51870, AT1G51910, AT1G52060, AT1G52140, AT1G52155, AT1G52180, AT1G52190, AT1G52191, AT1G52370, AT1G52415, AT1G52540, AT1G52565, AT1G52600, AT1G52610, AT1G52618, AT1G52660, AT1G52680, AT1G52700, AT1G52710, AT1G52942, AT1G53010, AT1G53023, AT1G53030,
AT1G53039, AT1G53040, AT1G53050, AT1G53070, AT1G53100, AT1G53180, AT1G53380, AT1G53420, AT1G53430, AT1G53450, AT1G53600, AT1G53625, AT1G53633, AT1G53635, AT1G53640, AT1G53705, AT1G54095, AT1G54200, AT1G54215, AT1G54280, AT1G54420, AT1G54440, AT1G54445, AT1G54530, AT1G54610,
AT1G54620, AT1G54640, AT1G54730, AT1G54920, AT1G54950, AT1G54980, AT1G55045, AT1G55100, AT1G55260, AT1G55270, AT1G55280, AT1G55360, AT1G55430, AT1G55450, AT1G55546, AT1G55604, AT1G55615, AT1G55690, AT1G55700, AT1G55760, AT1G55820, AT1G56140, AT1G56210, AT1G56220, AT1G56380,
AT1G56385, AT1G56400, AT1G56415, AT1G56423, AT1G56480, AT1G56490, AT1G56605, AT1G56610, AT1G57550, AT1G57570, AT1G57620, AT1G57650, AT1G57660, AT1G57740, AT1G57760, AT1G57775, AT1G57780, AT1G58010, AT1G58055, AT1G58060, AT1G58090, AT1G58150, AT1G58235, AT1G58320, AT1G58390,
AT1G58590, AT1G59660, AT1G59722, AT1G59740, AT1G59833, AT1G59850, AT1G60010, AT1G60060, AT1G60150, AT1G60200, AT1G60380, AT1G60400, AT1G60410, AT1G60480, AT1G60590, AT1G61093, AT1G61255, AT1G61260, AT1G61300, AT1G61353, AT1G61475, AT1G61590, AT1G61600, AT1G61610, AT1G61620,
AT1G61650, AT1G61660, AT1G61667, AT1G61688, AT1G61730, AT1G61740, AT1G61780, AT1G61840, AT1G61850, AT1G61880, AT1G61890, AT1G61910, AT1G61920, AT1G61980, AT1G62020, AT1G62030, AT1G62070, AT1G62090, AT1G62120, AT1G62301, AT1G62305, AT1G62320, AT1G62330, AT1G62333, AT1G62350,
AT1G62370, AT1G62410, AT1G62420, AT1G62421, AT1G62480, AT1G62520, AT1G62650, AT1G62660, AT1G62863, AT1G62870, AT1G62880, AT1G62975, AT1G63010, AT1G63040, AT1G63060, AT1G63070, AT1G63100, AT1G63105, AT1G63110, AT1G63130, AT1G63200, AT1G63220, AT1G63295, AT1G63300, AT1G63430,
AT1G63470, AT1G63480, AT1G63490, AT1G63550, AT1G63660, AT1G63810, AT1G63830, AT1G63835, AT1G63840, AT1G63950, AT1G64065, AT1G64140, AT1G64142, AT1G64180, AT1G64235, AT1G64290, AT1G64330, AT1G64355, AT1G64450, AT1G64470, AT1G64530, AT1G64540, AT1G64710, AT1G64870, AT1G65000,
AT1G65010, AT1G65090, AT1G65200, AT1G65230, AT1G65342, AT1G65365, AT1G65481, AT1G65560, AT1G65810, AT1G65820, AT1G65875, AT1G65920, AT1G65940, AT1G65950, AT1G65985, AT1G66060, AT1G66100, AT1G66180, AT1G66190, AT1G66250, AT1G66360, AT1G66460, AT1G66475, AT1G66480, AT1G66553,
AT1G66650, AT1G66760, AT1G66855, AT1G66860, AT1G67060, AT1G67105, AT1G67120, AT1G67130, AT1G67148, AT1G67250, AT1G67310, AT1G67328, AT1G67340, AT1G67350, AT1G67400, AT1G67410, AT1G67510, AT1G67760, AT1G67780, AT1G67792, AT1G67870, AT1G67875, AT1G67900, AT1G68160, AT1G68250,
AT1G68340, AT1G68350, AT1G68360, AT1G68380, AT1G68470, AT1G68490, AT1G68526, AT1G68552, AT1G68570, AT1G68580, AT1G68600, AT1G68810, AT1G68820, AT1G68845, AT1G68930, AT1G68960, AT1G69030, AT1G69060, AT1G69070, AT1G69090, AT1G69170, AT1G69210, AT1G69250, AT1G69252, AT1G69360,
AT1G69420, AT1G69460, AT1G69510, AT1G69590, AT1G69610, AT1G69760, AT1G69818, AT1G69825, AT1G69828, AT1G69860, AT1G69981, AT1G70000, AT1G70010, AT1G70020, AT1G70270, AT1G70280, AT1G70360, AT1G70380, AT1G70390, AT1G70420, AT1G70500, AT1G70550, AT1G70640, AT1G70750, AT1G70770,
AT1G70780, AT1G70782, AT1G70860, AT1G70950, AT1G70970, AT1G70985, AT1G70990, AT1G71020, AT1G71430, AT1G71690, AT1G71695, AT1G71710, AT1G71840, AT1G71870, AT1G71900, AT1G71910, AT1G71950, AT1G71980, AT1G72010, AT1G72070, AT1G72140, AT1G72170, AT1G72180, AT1G72210, AT1G72240,
AT1G72410, AT1G72540, AT1G72550, AT1G72600, AT1G72620, AT1G72760, AT1G72800, AT1G73110, AT1G73200, AT1G73210, AT1G73325, AT1G73470, AT1G73480, AT1G73660, AT1G73930, AT1G73950, AT1G74150, AT1G74240, AT1G74320, AT1G74360, AT1G74440, AT1G74470, AT1G74630, AT1G74640, AT1G74870,
AT1G75050, AT1G75060, AT1G75090, AT1G75370, AT1G75388, AT1G75420, AT1G75460, AT1G75590, AT1G75600, AT1G75620, AT1G75710, AT1G75717, AT1G75800, AT1G75891, AT1G76110, AT1G76220, AT1G76270, AT1G76440, AT1G76550, AT1G76600, AT1G76630, AT1G76660, AT1G76728, AT1G76870, AT1G76880,
AT1G76965, AT1G76994, AT1G77145, AT1G77150, AT1G77200, AT1G77340, AT1G77460, AT1G77610, AT1G77620, AT1G77780, AT1G77790, AT1G77855, AT1G78020, AT1G78070, AT1G78095, AT1G78110, AT1G78200, AT1G78250, AT1G78400, AT1G78410, AT1G78460, AT1G78520, AT1G78640, AT1G78810, AT1G78820,
AT1G79030, AT1G79130, AT1G79170, AT1G79390, AT1G79470, AT1G79510, AT1G79990, AT1G80450, AT1G80580, AT1G80620, AT1G80940, AT1G80970, AT2G01023, AT2G01080, AT2G01275, AT2G01410, AT2G01480, AT2G01540, AT2G01560, AT2G01667, AT2G01690, AT2G01700, AT2G01800, AT2G01810, AT2G01818,
AT2G01820, AT2G01840, AT2G01900, AT2G01913, AT2G01990, AT2G02060, AT2G02190, AT2G02210, AT2G02440, AT2G02490, AT2G02498, AT2G02550, AT2G02570, AT2G02590, AT2G02620, AT2G02630, AT2G02690, AT2G02700, AT2G02730, AT2G02795, AT2G02830, AT2G02840, AT2G02870, AT2G02880, AT2G03240,
AT2G03250, AT2G03291, AT2G03500, AT2G03550, AT2G03565, AT2G03570, AT2G03700, AT2G03930, AT2G03931, AT2G03932, AT2G03950, AT2G03955, AT2G03958, AT2G04031, AT2G04042, AT2G04047, AT2G04060, AT2G04063, AT2G04080, AT2G04090, AT2G04100, AT2G04170, AT2G04180, AT2G04190, AT2G04210,
AT2G04220, AT2G04360, AT2G04495, AT2G04510, AT2G04540, AT2G04580, AT2G04690, AT2G04800, AT2G04810, AT2G04870, AT2G04930, AT2G04990, AT2G05050, AT2G05082, AT2G05160, AT2G05190, AT2G05260, AT2G05410, AT2G05518, AT2G05530, AT2G05540, AT2G05580, AT2G05590, AT2G05642, AT2G05690,
AT2G05730, AT2G05750, AT2G05753, AT2G05760, AT2G05770, AT2G05801, AT2G05812, AT2G05820, AT2G05830, AT2G05914, AT2G05920, AT2G05935, AT2G05970, AT2G06095, AT2G06410, AT2G06550, AT2G06645, AT2G06660, AT2G06810, AT2G06830, AT2G06845, AT2G06930, AT2G06940, AT2G06960, AT2G07030,
AT2G07150, AT2G07155, AT2G07160, AT2G07230, AT2G07240, AT2G07250, AT2G07270, AT2G07280, AT2G07310, AT2G07320, AT2G07363, AT2G07365, AT2G07470, AT2G07486, AT2G07500, AT2G07540, AT2G07580, AT2G07600, AT2G07635, AT2G07640, AT2G07750, AT2G07780, AT2G07790, AT2G07791, AT2G10020,
AT2G10030, AT2G10232, AT2G10256, AT2G10340, AT2G10460, AT2G10500, AT2G10530, AT2G10537, AT2G10555, AT2G10605, AT2G10608, AT2G10710, AT2G10820, AT2G10830, AT2G10910, AT2G10940, AT2G10960, AT2G10970, AT2G10975, AT2G10990, AT2G11010, AT2G11150, AT2G11165, AT2G11170, AT2G11190,
AT2G11210, AT2G11220, AT2G11330, AT2G11400, AT2G11405, AT2G11440, AT2G11600, AT2G11800, AT2G11820, AT2G11852, AT2G11870, AT2G12160, AT2G12320, AT2G12325, AT2G12340, AT2G12385, AT2G12408, AT2G12450, AT2G12510, AT2G12540, AT2G12557, AT2G12630, AT2G12640, AT2G12646, AT2G12650,
AT2G12660, AT2G12670, AT2G12720, AT2G12770, AT2G12780, AT2G13110, AT2G13115, AT2G13142, AT2G13145, AT2G13146, AT2G13150, AT2G13180, AT2G13274, AT2G13363, AT2G13410, AT2G13422, AT2G13431, AT2G13450, AT2G13460, AT2G13463, AT2G13542, AT2G13547, AT2G13760, AT2G13830, AT2G13851,
AT2G13860, AT2G13890, AT2G13980, AT2G14020, AT2G14060, AT2G14110, AT2G14190, AT2G14206, AT2G14247, AT2G14280, AT2G14285, AT2G14290, AT2G14378, AT2G14520, AT2G14590, AT2G14600, AT2G14605, AT2G14660, AT2G14692, AT2G14700, AT2G14710, AT2G14760, AT2G14790, AT2G14840, AT2G14846,
AT2G14910, AT2G14950, AT2G15017, AT2G15025, AT2G15150, AT2G15170, AT2G15240, AT2G15250, AT2G15260, AT2G15270, AT2G15330, AT2G15345, AT2G15360, AT2G15380, AT2G15440, AT2G15555, AT2G15580, AT2G15695, AT2G15750, AT2G15770, AT2G15815, AT2G15830, AT2G15850, AT2G15900, AT2G15930,
AT2G16005, AT2G16010, AT2G16050, AT2G16200, AT2G16290, AT2G16340, AT2G16410, AT2G16505, AT2G16575, AT2G16690, AT2G16835, AT2G16890, AT2G16955, AT2G16960, AT2G16980, AT2G16990, AT2G17033, AT2G17060, AT2G17064, AT2G17110, AT2G17115, AT2G17240, AT2G17300, AT2G17320, AT2G17500,
AT2G17540, AT2G17723, AT2G17760, AT2G17830, AT2G17860, AT2G17880, AT2G17940, AT2G18090, AT2G18110, AT2G18150, AT2G18162, AT2G18210, AT2G18220, AT2G18490, AT2G18530, AT2G18560, AT2G18590, AT2G18690, AT2G18876, AT2G18890, AT2G18938, AT2G18940, AT2G18969, AT2G19080, AT2G19140,
AT2G19150, AT2G19160, AT2G19180, AT2G19220, AT2G19230, AT2G19270, AT2G19360, AT2G19410, AT2G19440, AT2G19630, AT2G19790, AT2G19796, AT2G19825, AT2G19890, AT2G19940, AT2G19970, AT2G20060, AT2G20100, AT2G20110, AT2G20270, AT2G20320, AT2G20330, AT2G20350, AT2G20390, AT2G20465,
AT2G20618, AT2G20723, AT2G21020, AT2G21045, AT2G21130, AT2G21185, AT2G21188, AT2G21195, AT2G21220, AT2G21235, AT2G21237, AT2G21300, AT2G21380, AT2G21390, AT2G21420, AT2G21480, AT2G21570, AT2G21655, AT2G21680, AT2G21780, AT2G21850, AT2G21860, AT2G22210, AT2G22241, AT2G22320,
AT2G22460, AT2G22520, AT2G22530, AT2G22600, AT2G22620, AT2G22795, AT2G22821, AT2G22900, AT2G23060, AT2G23067, AT2G23090, AT2G23300, AT2G23360, AT2G23450, AT2G23520, AT2G23540, AT2G23650, AT2G23700, AT2G23710, AT2G23720, AT2G23808, AT2G23820, AT2G23834, AT2G23860, AT2G23870,
AT2G23950, AT2G23970, AT2G24170, AT2G24330, AT2G24350, AT2G24440, AT2G24530, AT2G24580, AT2G24615, AT2G24617, AT2G24620, AT2G24645, AT2G24690, AT2G24693, AT2G24696, AT2G24735, AT2G24748, AT2G24750, AT2G24760, AT2G24761, AT2G24810, AT2G24834, AT2G24880, AT2G24890, AT2G24970,
AT2G25025, AT2G25185, AT2G25190, AT2G25270, AT2G25305, AT2G25310, AT2G25350, AT2G25430, AT2G25450, AT2G25530, AT2G25670, AT2G25720, AT2G25760, AT2G25780, AT2G25790, AT2G25800, AT2G25970, AT2G26050, AT2G26110, AT2G26120, AT2G26135, AT2G26190, AT2G26240, AT2G26340, AT2G26690,
AT2G26790, AT2G26800, AT2G26840, AT2G26865, AT2G26882, AT2G26940, AT2G26970, AT2G27080, AT2G27180, AT2G27229, AT2G27240, AT2G27420, AT2G27430, AT2G27500, AT2G27520, AT2G27535, AT2G27680, AT2G27730, AT2G27775, AT2G27790, AT2G27940, AT2G28010, AT2G28053, AT2G28060, AT2G28080,
AT2G28220, AT2G28310, AT2G28330, AT2G28400, AT2G28507, AT2G28540, AT2G28570, AT2G28605, AT2G28625, AT2G28671, AT2G28680, AT2G28710, AT2G28780, AT2G28790, AT2G28870, AT2G29000, AT2G29065, AT2G29320, AT2G29430, AT2G29679, AT2G29800, AT2G29995, AT2G30032, AT2G30090, AT2G30120,
AT2G30160, AT2G30230, AT2G30300, AT2G30320, AT2G30430, AT2G30460, AT2G30620, AT2G30670, AT2G30695, AT2G30780, AT2G30940, AT2G31018, AT2G31040, AT2G31080, AT2G31110, AT2G31240, AT2G31271, AT2G31390, AT2G31432, AT2G31520, AT2G31730, AT2G31740, AT2G31790, AT2G31810, AT2G31820,
AT2G32020, AT2G32110, AT2G32150, AT2G32240, AT2G32280, AT2G32350, AT2G32415, AT2G32430, AT2G32470, AT2G32520, AT2G32560, AT2G32640, AT2G32710, AT2G32788, AT2G32795, AT2G32840, AT2G33160, AT2G33175, AT2G33200, AT2G33300, AT2G33360, AT2G33435, AT2G33490, AT2G33520, AT2G33707,
AT2G33710, AT2G33780, AT2G33830, AT2G33845, AT2G34000, AT2G34150, AT2G34186, AT2G34250, AT2G34310, AT2G34315, AT2G34350, AT2G34357, AT2G34370, AT2G34585, AT2G34620, AT2G34655, AT2G34700, AT2G34800, AT2G34835, AT2G35075, AT2G35140, AT2G35208, AT2G35260, AT2G35290, AT2G35744,
AT2G35840, AT2G35910, AT2G36030, AT2G36040, AT2G36220, AT2G36261, AT2G36280, AT2G36402, AT2G36410, AT2G36570, AT2G36680, AT2G36695, AT2G36710, AT2G36720, AT2G36950, AT2G36980, AT2G37035, AT2G37130, AT2G37140, AT2G37200, AT2G37290, AT2G37435, AT2G37530, AT2G37700, AT2G37810,
AT2G37880, AT2G37950, AT2G37960, AT2G38070, AT2G38090, AT2G38150, AT2G38250, AT2G38255, AT2G38260, AT2G38600, AT2G38920, AT2G38950, AT2G38970, AT2G38990, AT2G39210, AT2G39300, AT2G39420, AT2G39530, AT2G39560, AT2G39650, AT2G39795, AT2G39851, AT2G39980, AT2G40004, AT2G40020,
AT2G40120, AT2G40130, AT2G40230, AT2G40390, AT2G40460, AT2G40480, AT2G40510, AT2G40520, AT2G40530, AT2G40630, AT2G40745, AT2G40995, AT2G41178, AT2G41380, AT2G41390, AT2G41400, AT2G41410, AT2G41450, AT2G41610, AT2G41640, AT2G41670, AT2G41710, AT2G41820, AT2G41830, AT2G41870,
AT2G41890, AT2G41930, AT2G41960, AT2G42030, AT2G42040, AT2G42050, AT2G42080, AT2G42140, AT2G42300, AT2G42365, AT2G42470, AT2G42485, AT2G42730, AT2G42760, AT2G42770, AT2G42885, AT2G42960, AT2G43090, AT2G43110, AT2G43120, AT2G43140, AT2G43235, AT2G43250, AT2G43260, AT2G43261,
AT2G43310, AT2G43320, AT2G43340, AT2G43420, AT2G43440, AT2G43445, AT2G43450, AT2G43620, AT2G43730, AT2G43740, AT2G43795, AT2G43880, AT2G43945, AT2G44020, AT2G44030, AT2G44090, AT2G44130, AT2G44140, AT2G44250, AT2G44280, AT2G44410, AT2G44420, AT2G44510, AT2G44581, AT2G44670,
AT2G44735, AT2G44780, AT2G44798, AT2G45090, AT2G45120, AT2G45340, AT2G45460, AT2G45540, AT2G45685, AT2G45720, AT2G45840, AT2G46000, AT2G46050, AT2G46250, AT2G46300, AT2G46360, AT2G46375, AT2G46380, AT2G46535, AT2G46540, AT2G46690, AT2G46810, AT2G46900, AT2G46930, AT2G47050,
AT2G47120, AT2G47250, AT2G47280, AT2G47320, AT2G47410, AT2G47440, AT2G47540, AT2G47550, AT2G47610, AT2G47820, AT2G47830, AT2G47880, AT3G01175, AT3G01230, AT3G01325, AT3G01350, AT3G01400, AT3G01410, AT3G01472, AT3G01490, AT3G01516, AT3G01630, AT3G01690, AT3G01705, AT3G02010,
AT3G02100, AT3G02242, AT3G02250, AT3G02315, AT3G02530, AT3G02555, AT3G02650, AT3G02740, AT3G02832, AT3G02880, AT3G02890, AT3G02900, AT3G03060, AT3G03070, AT3G03270, AT3G03290, AT3G03341, AT3G03350, AT3G03400, AT3G03456, AT3G03500, AT3G03550, AT3G03610, AT3G03620, AT3G03626
